regulation of neutrophil mediated cytotoxicity
Homo sapiens, Gene Ontology annotations

Any process that modulates the rate, frequency or extent of neutrophil mediated killing of a target cell, the directed killing of a target cell by a neutrophil.

Identifier: GO:0070948
Synonyms: regulation of neutrophil mediated cell killing
Parent terms: is a regulation of leukocyte mediated cytotoxicity; is a regulation of myeloid leukocyte mediated immunity
Regulates: regulates neutrophil mediated cytotoxicity
Aspect: biological process
Evidence codes: IEA electronic annotation; ISS sequence or structural similarity

Genes annotated directly (2):
- DNASE1 (deoxyribonuclease 1): involved in, IEA; ISS PMID:29191910
- DNASE1L3 (deoxyribonuclease 1L3): involved in, IEA; ISS PMID:29191910
